Organism: Caenorhabditis elegans
Source: WormEnrichr library Coexpression Predicted GO Molecular Function 2018
Set type: genes predicted for the term from their co-expression with genes already linked to it

Genes (186):
nol-9, Y48B6A.13, moc-3, nuaf-7, piga-1, vps-16, ubc-6, snpc-1.3, wht-2, ani-2, rpc-1, snpc-1.1, C30F12.2, inx-7, nfyc-1, tufm-2, got-2.1, pgs-1, gmps-1, mes-6, msh-6, T27F6.6, iars-1, drp-1, wrn-1,
elpc-4, riok-3, Y73B6BL.29, R74.7, sir-2.4, R151.10, rtel-1, tbg-1, alkb-8, npp-16, acl-11, polq-1, exo-1, toe-1, F25B4.7, clk-2, mtg-1, qns-1, fsn-1, C17G10.1, gex-4, R05D3.8, fbf-1, disl-2, Y53G8AR.5,
ego-1, tag-151, msh-5, gna-2, algn-9, fars-1, nish-1, F23H11.2, H20J04.9, fzo-1, tgt-1, rpb-3, apc-1, natc-1, puf-8, fbf-2, dog-1, figl-1, gcn-2, F52C6.3, pms-2, pas-2, phka-1, mre-11, gphr-1,
gop-1, exoc-7, psme-3, rpoa-2, pelo-1, hpr-17, spsb-2, tut-2, atl-1, app-1, prmt-5, hira-1, puf-7, gpap-1, fan-1, aars-1, klp-19, cogc-2, erl-1, mdt-20, Y54E10A.11, cas-2, taf-11.3, tsen-54, C23G10.7,
exos-9, rha-2, spo-11, hbs-1, cku-70, sars-2, polk-1, C47E12.2, aap-1, drh-3, met-2, sart-3, lars-1, rpb-2, cep-1, msh-2, Y108F1.5, ZK973.1, eif-2A, skih-2, T16G12.6, pbs-3, nmrk-1, eif-2Bepsilon, ZK973.11,
Y53C12B.1, natb-1, vars-1, trm-1, vps-41, F08F8.7, Y41C4A.9, C27F2.10, vps-51, skpt-1, swd-2.2, ears-2, ani-3, tag-124, F53H1.3, ddb-1, mtm-1, Y55F3AM.9, sod-2, gly-14, chn-1, cya-2, ubh-4, tbc-3, F45G2.9,
rpac-40, xpo-3, eat-3, C27H6.9, hmgr-1, rrf-3, let-716, usp-46, dis-3, haf-3, ZK1127.5, dvc-1, mut-7, haf-6, gen-1, exos-8, prde-1, rpoa-1, F55A11.4, cdk-11.1, dhod-1, nol-6, gpi-1, nsun-5, hda-6,
cogc-3, mppb-1, ythc-2, cyk-3, cps-6, cra-1, inx-14, coq-8, smrc-1, T12C9.7, C24F3.2

Gene list: prenyltransferase activity (GO:0004659)
